Organism: Rattus norvegicus
Source: miEAA, MNDR mature

microRNAs (2):
- rno-miR-21-5p
- rno-miR-224-5p

microRNA set: Hepatocellular carcinoma
